R7AL
Caenorhabditis elegans, WormBase anatomy annotations

Post-embryonic cell of pedigree TL.apappaaa, male sensory rays, neuron, striated rootlet.

Identifier: WBbt:0004006
Synonyms: TL.apappaaa
Parent terms: is a R7A; is a post-embryonic cell; part of ray 7 left

Genes expressed here (30):
- arl-13 (ADP-ribosylation factor-like protein 13B): WBPaper00024444
- arl-6 (ADP-ribosylation factor-like protein 6): WBPaper00024444
- bas-1 (Aromatic-L-amino-acid decarboxylase): uncertain, WBPaper00024422
- bbs-5 (BBSome complex member bbs-5): WBPaper00013451
- cat-2 (Biopterin-dependent aromatic amino acid hydroxylase family profile domain-containing protein;Tyrosine 3-monooxygenase): WBPaper00003844
- ceh-13 (Homeobox protein ceh-13): WBPaper00005911
- che-13 (Intraflagellar transport protein che-13): WBPaper00005786
- che-2 (WD_REPEATS_REGION domain-containing protein): WBPaper00003761
- chn-1 (E3 ubiquitin-protein ligase CHIP): uncertain, WBPaper00006537
- daf-25 (Dauer abnormal formation protein 25): WBPaper00037836
- dmd-3 (Doublesex- and mab-3-related transcription factor dmd-3): WBPaper00031953
- eat-20 (Abnormal pharyngeal pumping eat-20): WBPaper00003907
- eff-1 (Protein kinase domain-containing protein): uncertain, WBPaper00005122
- egl-2 (Potassium voltage-gated channel protein eag): uncertain, WBPaper00003771
- hsp-43 (SHSP domain-containing protein): uncertain, WBPaper00004387
- ins-2 (putative insulin-like peptide beta-type 2): WBPaper00004623
- ldb-1 (LIM domain-binding protein 1;LIM interaction domain-containing protein): WBPaper00004360
- lov-1 (Location of vulva defective 1): WBPaper00003680
- mab-20 (Semaphorin-2A): WBPaper00003939
- mab-21 (Protein male abnormal 21): WBPaper00004801
- mab-23 (DM domain-containing protein mab-23): WBPaper00005463
- mab-3 (Protein male abnormal 3): WBPaper00004324
- mec-6 (Mechanosensory abnormality protein 6): WBPaper00005591
- nhr-22 (Nuclear hormone receptor family member nhr-22): uncertain, WBPaper00006194
- osm-5 (Intraflagellar transport protein 88 homolog): WBPaper00004603
- pkd-2 (Polycystin-2): WBPaper00003680; WBPaper00004854; WBPaper00031505
- rcan-1 (Calcipressin-like protein): uncertain, WBPaper00005829
- sop-3 (Mediator complex subunit 1;Mediator of RNA polymerase II transcription subunit 1.1): WBPaper00004616
- unc-130 (Forkhead box protein unc-130): WBPaper00004380
- unc-18 (Acetylcholine regulator unc-18): uncertain, WBPaper00028400

Genes expressed here: WBPaper00024175 (4):
- bbs-1 (BBSome complex member BBS1)
- bbs-2 (BBSome complex member bbs-2)
- bbs-8 (Tetratricopeptide repeat protein 8)
- osm-12 (BBSome complex member bbs-7)

Genes expressed here: uncertain, WBPaper00013489 (13):
- hlh-10 (Helix-loop-helix protein 10)
- aptf-4 (Transcription factor aptf-4)
- ces-2 (Transcription factor ces-2)
- AH6.3 (uncharacterized protein)
- cwp-4 (Coexpressed With Polycystins)
- twk-9 (Potassium channel domain-containing protein;TWiK family of potassium channels protein 9)
- cwp-3 (Coexpressed With Polycystins)
- egl-46 (Transcription factor egl-46)
- srw-140 (G-protein coupled receptors family 1 profile domain-containing protein)
- ceh-48 (One cut domain family member)
- cwp-1 (uncharacterized protein)
- cwp-2 (uncharacterized protein)
- tbb-4 (Tubulin beta-4 chain)

Genes expressed here: uncertain, WBPaper00024197 (5):
flp-12 flp-17 flp-19 flp-5 flp-6
